# GOMF_BETA_2_MICROGLOBULIN_BINDING

Organism: Homo sapiens
Source: MSigDB 2026.2.Hs, GO molecular function

beta-2-microglobulin binding

Members (11):
- CD1D (CD1d molecule)
- FCGRT (Fc gamma receptor and transporter)
- HFE (homeostatic iron regulator)
- HLA-A (major histocompatibility complex, class I, A)
- HLA-B (major histocompatibility complex, class I, B)
- HLA-C (major histocompatibility complex, class I, C)
- HLA-E (major histocompatibility complex, class I, E)
- HLA-F (major histocompatibility complex, class I, F)
- HLA-G (major histocompatibility complex, class I, G)
- HLA-H (major histocompatibility complex, class I, H (pseudogene))
- MR1 (major histocompatibility complex, class I-related)

Exact source: GO:0030881
